Organism: Sus scrofa
Source: Gene Ontology annotations
Aspect: molecular function
Evidence codes: IBA biological aspect of ancestor

Genes annotated directly (1):
- LDHD (lactate dehydrogenase D): enables, IBA

GO term: D-lactate dehydrogenase (cytochrome) activity
Catalysis of the reaction: (R)-lactate + 2 [Fe(III)cytochrome c] = 2 [Fe(II)cytochrome c] + 2 H+ + pyruvate.
Identifier: GO:0004458
Synonyms: (R)-lactate:ferricytochrome-c 2-oxidoreductase activity
Parent terms: is a oxidoreductase activity, acting on the CH-OH group of donors, cytochrome as acceptor; is a D-lactate dehydrogenase activity
